Organism: Homo sapiens
Source: Harmonizome dataset GeneSigDB Published Gene Signatures
Set type: PubMedID
Association: gene-PubMedID associations by PubMedID of publication reporting gene signature
Measurement: association by data aggregation

Genes (95):
TMEM170A, DGCR5, TMEM231, NME3, HYAL4, CAPN15, NUBP2, MLKL, HBM, LITAF, DECR2, RPL18, KARS1, SPSB3, MAF, NUBP1, TNPO3, TMEM191A, ATXN1L, IRF5, ATF7IP2, NRF1, HAGH, CFDP1, ZNF23,
TMEM186, WDR59, FAM234A, GLG1, TXNL4B, ZFHX3, CLTCL1, ARHGDIG, TXNDC11, UBE2L3, JPT2, DHODH, SHISA9, ZNF19, ADAT1, LDHD, EMP2, AHCYL2, CHST4, CA12, COTL1, TSPAN33, FAHD1, RALY, GPR37,
MRPL28, CIITA, LUC7L, GRM8, CARHSP1, RRN3, C22orf39, PTPRZ1, ZFP1, STRIP2, MRPS34, ERCC4, HAPSTR1, PRM1, PDPK1, RMI2, DHX38, USP7, MEIOB, PMM2, GSPT1, ASB15, MRPL40, ZNRF1, TERF2IP,
ESS2, CLEC16A, IQUB, PSMD7, BCAR1, MAP2K2, DGCR2, WASL, CHST6, MSRB1, IMPDH1, METTL22, POT1, HP, HIC2, AP1G1, ABAT, MRTFB, EME2, NDUFB10

Gene list: 19176396-SuppTable3
Study: PMID:19176396
Link: http://genesigdb.org/genesigdb/signaturedetail.jsp?signatureId=19176396-SuppTable3
